GO term: sequence-specific mRNA binding
Species: Caenorhabditis elegans
Database: Gene Ontology annotations
Description: Binding to messenger RNA (mRNA) of a specific nucleotide composition or a specific sequence motif.
Identifier: GO:1990825
Parent terms: is a mRNA binding
Aspect: molecular function
Evidence codes: IBA biological aspect of ancestor

Genes annotated directly (1):
- erfa-1 (Eukaryotic peptide chain release factor subunit 1): enables, IBA
